Organism: Caenorhabditis elegans
Source: WormBase phenotype annotations

Genes whose perturbation gives this phenotype (13):
- atg-16.1 (Autophagic-related protein 16.1): (allele) WBPaper00067551
- atg-16.2 (Autophagic-related protein 16.2): (allele) WBPaper00067551
- atg-9 (Autophagy-related protein 9): (allele) WBPaper00067551
- bec-1 (Beclin homolog): (RNAi) WBPaper00006070; (RNAi) WBPaper00041851; (RNAi) WBPaper00035076
- daf-16 (Forkhead box protein O): (RNAi) WBPaper00043981
- lgg-1 (Protein lgg-1): (RNAi) WBPaper00041851
- lgg-3 (Ubiquitin-like protein atg-12): (RNAi) WBPaper00043981
- mboa-7 (Membrane-bound acylglycerophosphatidylinositol O-acyltransferase mboa-7): (allele) WBPaper00041372
- mup-4 (Transmembrane matrix receptor MUP-4): (RNAi) WBPaper00062653
- nhr-49 (NR LBD domain-containing protein;Nuclear hormone receptor family member nhr-49): (allele) WBPaper00062603
- phaf-1 (PHAF1 protein T01G9.2): (allele) WBPaper00066888
- skn-1 (BZIP domain-containing protein;Protein skinhead-1): (RNAi) WBPaper00043981
- unc-51 (Serine/threonine-protein kinase unc-51): (RNAi) WBPaper00041851

Further genes annotated to more specific terms (3):
cst-1 unc-26 vps-34

Phenotype: autophagy reduced
Animals exhibit reduced levels of the process by which their cells digest parts of their own cytoplasm, compared to control.
Identifier: WBPhenotype:0002283
Parent terms: is a autophagy variant
Child terms with annotated genes: autophagy block (4)
